Organism: Mus musculus
Source: MSigDB 2026.2.Mm, Mammalian Phenotype Ontology

Members (18):
- Ninj2 (ninjurin 2)
- Itprid2 (ITPR interacting domain containing 2)
- Bmal1 (basic helix-loop-helix ARNT like 1)
- Hrh1 (histamine receptor H1)
- Agtr2 (angiotensin II receptor, type 2)
- Cdkal1 (CDK5 regulatory subunit associated protein 1-like 1)
- Ppa1 (pyrophosphatase (inorganic) 1)
- Ins2 (insulin II)
- Slc27a1 (solute carrier family 27 (fatty acid transporter), member 1)
- Creb3 (cAMP responsive element binding protein 3)
- Ceacam2 (CEA cell adhesion molecule 2)
- Ppp1r3c (protein phosphatase 1, regulatory subunit 3C)
- Ucp3 (uncoupling protein 3 (mitochondrial, proton carrier))
- Ppara (peroxisome proliferator activated receptor alpha)
- Plin5 (perilipin 5)
- Serpine1 (serine (or cysteine) peptidase inhibitor, clade E, member 1)
- Ptpn11 (protein tyrosine phosphatase, non-receptor type 11)
- Socs2 (suppressor of cytokine signaling 2)

Gene list: MP_ABNORMAL_SKELETAL_MUSCLE_TRIGLYCERIDE_LEVEL
any anomaly in the concentration of naturally occurring esters of three fatty acids and glycerol in skeletal muscle tissue
Exact source: MP:0031413
